Phenotype: chemical compound accumulation: increased (3-mercaptohexanol)
Species: Saccharomyces cerevisiae S288C
Database: Saccharomyces Genome Database phenotype annotations
Parent terms: is a chemical compound accumulation: increased

Genes whose perturbation gives this phenotype (6):
- AAT2 (aspartate transaminase AAT2): null, homozygous diploid PMID:22684328
- BIO3 (adenosylmethionine-8-amino-7-oxononanoate transaminase): null, homozygous diploid PMID:22684328
- CAR2 (ornithine-oxo-acid transaminase): null, homozygous diploid PMID:22684328
- CYS3 (cystathionine gamma-lyase CYS3): null, homozygous diploid PMID:22684328
- CYS4 (cystathionine beta-synthase CYS4): null, homozygous diploid PMID:22684328
- MET17 (bifunctional cysteine synthase/O-acetylhomoserine aminocarboxypropyltransferase MET17): null, homozygous diploid PMID:22684328
